cell volume homeostasis
Homo sapiens, Gene Ontology annotations

Any process involved in maintaining the steady state of a cell's volume. The cell's volume refers to the three-dimensional space occupied by a cell.

Identifier: GO:0006884
Synonyms: regulation of cell volume
Parent terms: is a regulation of cell size; is a cellular homeostasis
Child terms with annotated genes: intracellular water homeostasis (8); negative regulation of cell volume (5); positive regulation of cell volume (1)
Aspect: biological process
Evidence codes: IDA direct assay; IEA electronic annotation; IGI genetic interaction; IMP mutant phenotype; ISS sequence or structural similarity; NAS non-traceable author statement; TAS traceable author statement

Genes annotated directly (18):
- ABCB8 (ATP binding cassette subfamily B member 8): involved in, IDA PMID:31435016
- AQP1 (aquaporin 1 (Colton blood group)): involved in, IMP PMID:11922632
- CCDC51 (coiled-coil domain containing 51): involved in, IDA PMID:31435016
- CLCN6 (Cl-/H+ antiporter 6): involved in, NAS PMID:8543009; NAS PMID:9224655
- CLNS1A (chloride nucleotide-sensitive channel 1A): involved in, IEA
- GNB3 (G protein subunit beta 3): involved in, IGI with UniProtKB:Q61011 (occurs in adipose tissue) PMID:29206867
- GPRC5B (G protein-coupled receptor class C group 5 member B): involved in, IMP PMID:37143309
- LRRC8A (leucine rich repeat containing 8 VRAC subunit A): involved in, IMP PMID:24725410; IMP PMID:24790029; IDA PMID:33139539
- LRRC8E (leucine rich repeat containing 8 VRAC subunit E): involved in, IDA PMID:33139539
- OXSR1 (oxidative stress responsive kinase 1): involved in, IDA (part of cellular hyperosmotic response) PMID:36318922; IEA
- SLC12A1 (solute carrier family 12 member 1): involved in, IDA PMID:21321328
- SLC12A2 (solute carrier family 12 member 2): acts upstream of, TAS (occurs in astrocyte; occurs in blood brain barrier; occurs in capillary endothelial cell; occurs in blood brain barrier) PMID:27782176 | acts upstream of or within, ISS (occurs in astrocyte of the cerebral cortex; occurs in cerebral cortex; part of cellular response to potassium ion) | involved in, ISS (occurs in astrocyte; part of cellular response to potassium ion)
- SLC12A4 (solute carrier family 12 member 4): involved in, TAS PMID:9516379
- SLC12A6 (solute carrier family 12 member 6): involved in, IDA PMID:19665974
- STK39 (serine/threonine kinase 39): involved in, IDA (part of cellular hyperosmotic response) PMID:36318922; IEA
- TRPV4 (transient receptor potential cation channel subfamily V member 4): involved in, TAS PMID:12724311
- WNK1 (WNK lysine deficient protein kinase 1): involved in, IDA PMID:36318922
- WNK3 (WNK lysine deficient protein kinase 3): acts upstream of, IMP PMID:27782176 | acts upstream of or within, ISS (occurs in astrocyte; occurs in cell body; occurs in astrocyte; occurs in cell projection) PMID:27782176 | involved in, IDA PMID:36318922; IEA

Complexes and other annotated entities (1):
- MITOK-MITOSUR mitochondrial potassium channel complex: involved in, IDA PMID:31435016

Further genes annotated to more specific terms (12):
AQP12B, KCNMA1, SCTR, AQP12A, AQP11, ANO6, AQP4, CLN3, SCT, SHANK3, CLCN3, P2RX7
